Organism: Rattus norvegicus
Source: Gene Ontology annotations
Aspect: biological process
Further genes annotated only to more specific terms: 759
Evidence codes: IDA direct assay; IEA electronic annotation; IEP expression pattern; ISO sequence orthology; ISS sequence or structural similarity

Genes annotated directly (14):
- Alox12 (arachidonate 12-lipoxygenase, 12S type): involved in, IEP PMID:18680775
- Bad (BCL2-associated agonist of cell death): involved in, ISO
- Ccl5 (C-C motif chemokine ligand 5): involved in, IEP PMID:20638371
- Dnm1l (dynamin 1-like): involved in, IEP PMID:18006463
- Elk1 (ETS transcription factor ELK1): involved in, IDA PMID:18768922
- Fis1 (fission, mitochondrial 1): involved in, IEP PMID:18006463
- Grin2a (glutamate ionotropic receptor NMDA type subunit 2A): involved in, IEP PMID:19819306
- Grin2b (glutamate ionotropic receptor NMDA type subunit 2B): involved in, IEP PMID:19819306
- Hif1a (hypoxia inducible factor 1 subunit alpha): involved in, IEP PMID:19423865
- Il1b (interleukin 1 beta): involved in, IEP PMID:22964727
- Mup4l1 (major urinary protein 4 like 1): involved in, ISS
- Plcg2 (phospholipase C, gamma 2): involved in, ISO
- Syk (spleen associated tyrosine kinase): involved in, ISO
- Trem2 (triggering receptor expressed on myeloid cells 2): involved in, IEA; ISO

Genes annotated directly: involved in, IEA (66):
Or51g2, Or51t1, Or51r1, Or51a7b, Or51f23c, Or51q1e, Or51v8, Or56b2, Olr193, Or51a10, Or56b2k, Or51f4, Or56a5, Or51a25, Or51ag1, Or51f2, Or51q1, Or51a25bl1, Tfpi, Or51k2, Or51a7, Or51b6, Or51ab3, Or51e1, Or51b4,
Tnfrsf1a, Olr59, Or56b6, Or51b4b, Or51f1g, Plat, Or51a25b, Or51l14, Or51b6b, Or51d1, Or51h5, Or51k1, Or51v14, Or56b2b, Or51i1, Or51ac3, Sstr4, Or51i2, Or51aa2, Or51af1, Or51q1d, Or51f1f, Or51a42, Or56a3b, Or56b6b,
Sstr1, Or51l1, AC107331.1, Or51g1, Or51v8b, Plau, Or51k7, Or51f5, Or51a41, Or51h1, Or51ah3, Or51p1, Or51f1, Or51s1, Or51b17, Or51a39

GO term: cellular response to lipid
Any process that results in a change in state or activity of a cell (in terms of movement, secretion, enzyme production, gene expression, etc.) as a result of a lipid stimulus.
Identifier: GO:0071396
Parent terms: is a response to lipid; is a cellular response to chemical stimulus
Child terms with annotated genes: cellular response to sterol (31); cellular response to lipopolysaccharide (319); cellular response to vitamin A (1); cellular response to retinoic acid (84); cellular response to vitamin D (33); cellular response to prostaglandin stimulus (31); cellular response to steroid hormone stimulus (214); cellular response to estradiol stimulus (60); cellular response to testosterone stimulus (17); cellular response to fatty acid (62); cellular response to triglyceride (3); cellular response to lipid hydroperoxide (1); cellular response to bile acid (6); cellular response to dehydroepiandrosterone (1); cellular response to 2-O-acetyl-1-O-hexadecyl-sn-glycero-3-phosphocholine (1); cellular response to forskolin (24); cellular response to 1-oleoyl-sn-glycerol 3-phosphate (1); cellular response to phorbol 13-acetate 12-myristate (21); cellular response to diterpene (1); cellular response to astaxanthin (1); cellular response to borneol (1); cellular response to triterpenoid (1)
